urothelium of ventral bladder neck
Mus musculus, Alliance of Genome Resources curated wild-type expression

Identifier: EMAPA:30081
Parent terms: part of urothelium of bladder; part of ventral bladder neck
Aspect: anatomical structure

Genes expressed here (168):
- Tomm6 (translocase of outer mitochondrial membrane 6): (TS23, RNA in situ)
- Elf2: (TS23, RNA in situ)
- Cops6: (TS23, RNA in situ)
- Plekhh1: (TS23, RNA in situ)
- Fos (Fos proto-oncogene, AP-1 transcription factor subunit): (TS23, RNA in situ)
- Thbs3: (TS23, RNA in situ)
- Elf3: (TS23, RNA in situ)
- Ring1: (TS23, RNA in situ)
- Dpf2: (TS23, RNA in situ)
- Rnf14: (TS23, RNA in situ)
- Brd2: (TS23, RNA in situ)
- Zmynd8: (TS23, RNA in situ)
- Kdm1a: (TS22, RNA in situ)
- Atf2 (activating transcription factor 2): (TS23, RNA in situ)
- Pbrm1: (TS23, RNA in situ)
- Onecut1: (TS23, RNA in situ)
- Hand1: (TS23, RNA in situ)
- Rnf113a1: (TS23, RNA in situ)
- Trim35 (tripartite motif-containing 35): (TS23, RNA in situ)
- Zfp318: (TS23, RNA in situ)
- Id1: (TS23, RNA in situ)
- Pou2af1: (TS23, RNA in situ)
- Thap7: (TS23, RNA in situ)
- Krt13: (TS28, immunohistochemistry) PMID:25968320; (TS25, immunohistochemistry) PMID:25968320
- Six1 (sine oculis-related homeobox 1): (TS23, RNA in situ)
- Esrrg (estrogen-related receptor gamma): (TS23, RNA in situ)
- Nr3c1 (nuclear receptor subfamily 3, group C, member 1): (TS23, RNA in situ)
- Satb1: (TS23, RNA in situ)
- Tox: (TS23, RNA in situ)
- Hic2 (hypermethylated in cancer 2): (TS23, RNA in situ)
- Lims2: (TS23, RNA in situ)
- Meis1: (TS23, RNA in situ)
- Rtn2: (TS23, RNA in situ)
- Phf1: (TS23, RNA in situ)
- Nfe2l1: (TS23, RNA in situ)
- Cbl: (TS23, RNA in situ)
- Ndrg2: (TS23, RNA in situ)
- Ncoa1 (nuclear receptor coactivator 1): (TS23, RNA in situ)
- Wdfy2 (WD repeat and FYVE domain containing 2): (TS23, RNA in situ)
- Six4: (TS23, RNA in situ)
- Lmo1: (TS23, RNA in situ)
- Plxna2: (TS23, RNA in situ)
- Cnot7: (TS23, RNA in situ)
- Gata3: (TS23, RNA in situ)
- Zfp1: (TS23, RNA in situ)
- Gtf2a1: (TS23, RNA in situ)
- Zmynd19: (TS23, RNA in situ)
- Dpf1: (TS23, RNA in situ)
- Upk3a: (TS25, immunohistochemistry) PMID:25968320; (TS23, RNA in situ); 2 more
- Rnf44: (TS23, RNA in situ)
- Ablim1: (TS23, RNA in situ)
- Cers5: (TS23, RNA in situ)
- Trim16: (TS23, RNA in situ)
- Trim3: (TS23, RNA in situ)
- Srebf2: (TS23, RNA in situ)
- Kcnk1: (TS23, RNA in situ)
- Ankfy1: (TS23, RNA in situ)
- Brd3: (TS23, RNA in situ)
- Rnf112: (TS23, RNA in situ)
- Kmt2c: (TS23, RNA in situ)
- Ldb3: (TS23, RNA in situ)
- Foxa2: (TS25, immunohistochemistry) PMID:25968320
- Sox18: (TS23, RNA in situ)
- Zfp27: (TS23, RNA in situ)
- Kif1b: (TS23, RNA in situ)
- Tspan12: (TS23, RNA in situ)
- Zfr: (TS23, RNA in situ)
- Klf17 (Kruppel-like transcription factor 17): (TS23, RNA in situ)
- Lcor (ligand dependent nuclear receptor corepressor): (TS23, RNA in situ)
- Tcf7: (TS23, RNA in situ)
- Mnt: (TS23, RNA in situ)
- Dsg2: (TS23, RNA in situ)
- Qrich1: (TS23, RNA in situ)
- Kif1a: (TS23, RNA in situ)
- Trim9: (TS23, RNA in situ)
- Trp63: (TS25, immunohistochemistry) PMID:25968320; (TS28, immunohistochemistry) PMID:25968320
- Cops4: (TS23, RNA in situ)
- Klhl9: (TS23, RNA in situ)
- Sox2: (TS23, RNA in situ)
- Uhrf2: (TS23, RNA in situ)
- Mxd1 (MAX dimerization protein 1): (TS23, RNA in situ)
- Trim68: (TS23, RNA in situ)
- Chd4: (TS23, RNA in situ)
- Pxn: (TS23, RNA in situ)
- E2f6: (TS23, RNA in situ)
- Six6: (TS23, RNA in situ)
- Phox2a: (TS23, RNA in situ)
- Bfar: (TS23, RNA in situ)
- Lztr1: (TS23, RNA in situ)
- Naip2: (TS23, RNA in situ)
- Ikzf1: (TS23, RNA in situ)
- Hmbox1: (TS23, RNA in situ)
- Sim2: (TS23, RNA in situ)
- Stat3: (TS23, RNA in situ)
- Cdh1 (cadherin 1): (TS25, immunohistochemistry) PMID:25968320
- Zfp612: (TS23, RNA in situ)
- Hoxc8: (TS23, RNA in situ)
- Zbtb1: (TS23, RNA in situ)
- Bach1: (TS23, RNA in situ)
- Irf5: (TS23, RNA in situ)
- 4930555K19Rik: (TS23, RNA in situ)
- Tacc2: (TS23, RNA in situ)
- Bach2: (TS23, RNA in situ)
- Zcchc14: (TS23, RNA in situ)
- Zfp639: (TS23, RNA in situ)
- Dnmt1: (TS22, RNA in situ); (TS23, RNA in situ)
- Six2: (TS23, RNA in situ)
- Rnf111 (ring finger protein 111): (TS23, RNA in situ)
- Ahr: (TS23, RNA in situ)
- Phip: (TS23, RNA in situ)
- Dcun1d3 (defective in cullin neddylation 1 domain containing 3): (TS23, RNA in situ)
- Id4: (TS23, RNA in situ)
- Cops3: (TS23, RNA in situ)
- Mef2c (myocyte enhancer factor 2C): (TS23, RNA in situ)
- Cebpa: (TS23, RNA in situ)
- Brca1: (TS23, RNA in situ)
- Mpnd: (TS23, RNA in situ)
- Tfap2c: (TS23, RNA in situ)
- Hmgxb3: (TS23, RNA in situ)
- Gtf3a: (TS23, RNA in situ)
- Nfkb1: (TS23, RNA in situ)
- Zfp445: (TS23, RNA in situ)
- Gata2: (TS23, RNA in situ)
- Anxa8: (TS27, RNA in situ); (TS23, RNA in situ)
- Dpf3: (TS23, RNA in situ)
- Rtn4: (TS23, RNA in situ)
- Zfp276: (TS23, RNA in situ)
- Zfp467: (TS23, RNA in situ)
- Kdm4b: (TS23, RNA in situ)
- Ndrg3: (TS23, RNA in situ)
- Baz2a: (TS23, RNA in situ)
- Foxk2: (TS23, RNA in situ)
- Zbtb16: (TS23, RNA in situ)
- Eea1 (early endosome antigen 1): (TS23, RNA in situ)
- Krt14: (TS25, immunohistochemistry) PMID:25968320; (TS25, RNA in situ) PMID:25968320
- Hoxc9: (TS23, RNA in situ)
- Mef2d: (TS23, RNA in situ)
- Hivep1: (TS23, RNA in situ)
- Slc14a1: (TS23, RNA in situ)
- Prickle3: (TS23, RNA in situ)
- Pou2f2: (TS23, RNA in situ)
- Trim47: (TS23, RNA in situ)
- Mybl2: (TS23, RNA in situ)
- Zbtb22: (TS23, RNA in situ)
- Zfp426: (TS23, RNA in situ)
- Sqstm1: (TS23, RNA in situ)
- Trim2: (TS23, RNA in situ)
- Deaf1: (TS23, RNA in situ)
- Cux2: (TS23, RNA in situ)
- Foxl1: (TS23, RNA in situ)
- Pou3f1: (TS23, RNA in situ)
- Aip: (TS23, RNA in situ)
- Mafg: (TS23, RNA in situ)
- Ttr (transthyretin): (TS27, RNA in situ)
- Zfp28: (TS23, RNA in situ)
- Brd9: (TS23, RNA in situ)
- Ecrg4: (TS23, RNA in situ)
- Smad9: (TS23, RNA in situ)
- Rlf: (TS23, RNA in situ)
- Pax3: (TS23, RNA in situ)
- Axin2: (TS22, RNA in situ)
- Tead1: (TS23, RNA in situ)
- Pou6f1: (TS23, RNA in situ)
- Myt1l: (TS23, RNA in situ)
- Tjp2: (TS27, RNA in situ)
- Nr1d1: (TS23, RNA in situ)
- Nr2c1: (TS23, RNA in situ)
- Pias1: (TS23, RNA in situ)
